Organism: Homo sapiens
Source: Gene Ontology annotations
Aspect: biological process
Evidence codes: IBA biological aspect of ancestor; IDA direct assay; IEA electronic annotation; NAS non-traceable author statement

Genes annotated directly (4):
- KMO (kynurenine 3-monooxygenase): involved in, IEA
- KYNU (kynureninase): involved in, IDA PMID:9291104; IEA
- HAAO (3-hydroxyanthranilate 3,4-dioxygenase): involved in, NAS PMID:12007609; IDA PMID:28792876; NAS PMID:7514594; IBA; 1 more
- IDO1 (indoleamine 2,3-dioxygenase 1): involved in, IEA

GO term: quinolinate biosynthetic process
The chemical reactions and pathways resulting in the formation of quinolinate, the anion of quinolinic acid, also known as 2,3-pyridinedicarboxylic acid.
Identifier: GO:0019805
Synonyms: quinolinate anabolism; quinolinate biosynthesis; quinolinate formation; quinolinate synthesis
Parent terms: is a dicarboxylic acid biosynthetic process; is a quinolinate metabolic process; is a pyridine-containing compound biosynthetic process
